# ESCO2

Organism: Homo sapiens
Source: Harmonizome dataset NURSA Protein-Protein Interactions
Set type: interacting protein
Association: protein-protein associations by co-occurrence of proteins in complexes recovered using IP-MS
Measurement: protein complex by immuno-precipitation followed by mass spectrometry

establishment of sister chromatid cohesion N-acetyltransferase 2. This gene encodes a protein that may have acetyltransferase activity and may be required for the establishment of sister chromatid cohesion during the S phase of mitosis. Mutations in this gene have been associated with Roberts syndrome. [provided by RefSeq, Jul 2008] (NCBI Entrez Gene Database, 157570)

Genes (9):
- KLC3 (kinesin light chain 3)
- ZNF524 (zinc finger protein 524)
- CEP44 (centrosomal protein 44)
- SYNE1 (spectrin repeat containing nuclear envelope protein 1)
- NUP50 (nucleoporin 50)
- BPIFB6 (BPI fold containing family B member 6)
- GHDC (GH3 domain containing)
- G6PD (glucose-6-phosphate dehydrogenase)
- CPD (carboxypeptidase D)

Link: http://www.ncbi.nlm.nih.gov/gene/157570
